# chaperone cofactor-dependent protein refolding

Organism: Homo sapiens
Source: Harmonizome dataset GO Biological Process Annotations 2025
Set type: biological process
Association: gene-biological process associations from curated gene annotations
Measurement: association by literature curation

The process of assisting in the restoration of the biological activity of an unfolded or misfolded protein, which is dependent on additional protein cofactors. This process occurs over one or several cycles of nucleotide hydrolysis-dependent binding and release. (Gene Ontology, GO_0070389)

Genes (26):
BAG1, DNAJB1, DNAJB12, DNAJB13, DNAJB14, DNAJB4, DNAJB5, DNAJC18, DNAJC7, ERO1A, GAK, HSPA13, HSPA14, HSPA1A, HSPA1B, HSPA1L, HSPA2, HSPA5, HSPA6, HSPA8, HSPA9, HSPE1, PTGES3, SDF2, SDF2L1,
ST13

Link: http://amigo.geneontology.org/amigo/term/GO:0051085
